GO term: negative regulation of retrograde protein transport, ER to cytosol
Species: Rattus norvegicus
Database: Gene Ontology annotations
Description: Any process that stops, prevents or reduces the frequency, rate or extent of retrograde protein transport, ER to cytosol.
Identifier: GO:1904153
Synonyms: down regulation of protein dislocation from ER; down regulation of retrograde protein transport, endoplasmic reticulum to cytosol; down regulation of retrograde protein transport, ER to cytosol; down-regulation of protein dislocation from ER; down-regulation of retrograde protein transport, endoplasmic reticulum to cytosol; down-regulation of retrograde protein transport, ER to cytosol
Parent terms: is a negative regulation of protein transport; is a regulation of retrograde protein transport, ER to cytosol
Regulates: negatively regulates retrograde protein transport, ER to cytosol
Aspect: biological process
Evidence codes: IBA biological aspect of ancestor; IEA electronic annotation; ISO sequence orthology

Genes annotated directly (3):
- Ube2j1 (ubiquitin-conjugating enzyme E2, J1): involved in, IEA; ISO
- Svip (small VCP interacting protein): involved in, IBA; ISO
- Os9 (OS9, endoplasmic reticulum lectin): involved in, IEA; ISO

Genes annotated directly: involved in, ISO (6):
- Erlec1 (endoplasmic reticulum lectin 1)
- Derl3 (derlin 3)
- Yod1 (YOD1 deubiquitinase)
- Ube2g2 (ubiquitin-conjugating enzyme E2G 2)
- Ubac2 (UBA domain containing 2)
- Derl2 (derlin 2)
